Transcription factor: ZNF629 (zinc finger protein 629)
Species: Homo sapiens
Database: ChEA3 tissue library, osteoblast
Content: genes co-expressed with the factor in samples of this tissue

Co-expressed genes (300):
ZBTB39, ZNF609, GTF3C1, CHD8, MAML1, DCAF7, QRICH1, EDC4, GCN1, AREL1, LARP4B, MYH9, SMARCA4, RRP1B, GNA11, POLR1A, DCAF1, ZBED4, FOXO3B, TRRAP, AGK, PRRC2A, PPRC1, HCFC1, BCL9,
POLR2A, UBE2O, HIC2, MARK2, WDR82, DENND5A, BRPF1, ZNF142, PLAGL2, INTS5, STRN4, EIF4G1, WDR33, MEX3A, ZNF777, RPTOR, GTF3C4, CHD4, HIRA, SPEN, SLC25A44, CHST10, ARID1A, CUL1, ATXN1L,
CASKIN2, THRAP3, UBE3C, ELF4, SCAF4, KDM1A, LARS2, FAM168B, TMEM164, DHX9, CDK12, CRKL, CBL, YTHDF1, ATP5MF-PTCD1, ZNF764, CAMSAP1, WDCP, NSD1, MIEF1, NCOA5, CARM1, GBF1, CCAR2, AMER1,
LARP1, EXTL3, PRPF8, FOXK2, XPO6, GEMIN5, ZNF304, URB2, SETD5, MVB12B, ATXN7L3B, CTNND1, HPS6, UBAP2L, RP11-315D16.2, KLHL18, DDN, TNPO2, KPNB1, NUP98, MED1, PHF8, ZNRF3, CNOT1, TGIF2,
TAF5L, HMGXB4, CASP2, MRTFA, NONO, LL0XNC01-240C2.1, EIF4H, PODXL2, TLN1, DCP1A, ANKRD52, CKAP5, KDM3B, AKAP1, ZNF92, TCF3, ZNF687, TADA2B, ACOX3, PUM1, FBXO34, AHCTF1, ADAR, PHF2, FAF2,
CHERP, TBC1D13, VCP, PTPN9, ZBTB5, SMG6, PDCD11, NAF1, ASIC1, DNAJC5, ADNP2, EIF4ENIF1, RNF216, RNF4, ABCF2, NUP153, LIG3, AFG3L2, EARS2, H3P6, SURF4, MYBBP1A, GTF3C2, ZNF317, ADGRA3,
TRIM32, USP22, NUP188, XPO7, ADD1, ANAPC1, NOTCH1, NAT10, ALKBH4, GATAD2A, TBC1D14, ANKS1A, TBC1D9, DNAJC14, MTOR, IPPK, SUFU, TEAD2, GLYR1, TMEM121B, PARS2, POLR2B, NOL6, MTA2, ETV6,
EP300, DDX20, RBM15B, CCNJ, AKT1, FLNA, TAF4, CELSR2, POP1, EPHB4, HSP90AB1, MLEC, CS, KMT2D, RAVER1, NUP214, ZNF324B, SENP1, SETD2, DROSHA, POLR3B, FBXO21, ILF3, SRC, COX10,
ZNF574, UTP20, NACC1, SEC16A, ELOA, FAM53B, TMEM109, CNOT9, UBN1, LMTK2, DGCR2, WDR5, SRF, ZNF646, SUN2, POM121, SMURF1, ZKSCAN2, SLC25A25, DHX33, ACTN4, OSBP, MAGED1, ZNF618, WDR1,
HNRNPUL1, DCAF12, DNAJC11, KAT6A, ATP2A2, ZNF551, SRCAP, ATXN7L3, PRXL2B, RTL10, TRAF3, QSOX2, RBFOX2, DOLK, FBXO46, PACSIN2, TATDN2, TNPO3, ZSCAN25, PTPN1, RIOX1, RAB8A, YOD1, XPO4, TRIM28,
PRR14L, FKBP15, PHF13, ACTB, SH3GL1, AP1G1, RASA3, HEATR3, TBC1D25, ZNF473, NRBP1, SND1, ACTG1, AC006987.4, ISY1-RAB43, CDC14A, DGCR8, CAPRIN1, HEATR1, GNAI2, SF3B2, PRKDC, SLC35B4, VANGL1, BEND3P3,
PANK4, SNRNP200, ZNF518B, FUBP1, DHX8, PRRC2B, PDE7A, NRF1, GATAD2B, GPATCH8, PTBP1, CORO1A, G3BP1, NUP205, WDR4, UBA1, EIF3B, COPA, CTCF, DHX37, KLHL25, CCNT1, NPLOC4, OBI1, EIF4G2
